Organism: Saccharomyces cerevisiae
Source: YeastEnrichr library GO Biological Process 2018
Set type: genes annotated to a Gene Ontology biological process

Genes (13):
SEC5 SHE3 SWA2 MYO4 RTN1 YPT11 RTN2 SCS2 ICE2 SEY1 SEC3 SEC8 YOP1

Gene set: endoplasmic reticulum inheritance (GO:0048309)
